Disease: Candidiasis, Familial, 9
Species: Rattus norvegicus
Database: Rat Genome Database disease ontology annotations
Identifier: DOID:9005487
Synonyms: CANDF9
Parent terms: is a chronic mucocutaneous candidiasis
Evidence codes: ISO sequence orthology

Genes annotated directly (1):
- Il17rc (interleukin 17 receptor C): ISO from OMIM; ISO from ClinVar PMID:16199547
